FOS (Fos proto-oncogene, AP-1 transcription factor subunit)
Homo sapiens, ChEA3 tissue library, innate immunity

Content: genes co-expressed with the factor in samples of this tissue

Co-expressed genes (300):
DUSP1, KLF4, IER2, CD1D, KLF2, FOSB, NR4A2, FRAT1, VIPR1, SIGLEC22P, CIDEB, LTB4R, HACD4, STK17B, FCN1, RGS2, SLC24A4, FPR1, MPP7, CSF3R, RP1-229K20.5, VSIR, EEF1DP3, CFP, PER1,
CD244, USP3, VCAN, NLRP12, ZFP36, AC092881.1, ICAM3, S100A9, RASGRP4, KRT18P31, S100A8, RHOB, LILRA1, GPBAR1, S100A12, CLEC12B, HAL, RASGRP2, AMPD2, ASGR1, TSPAN16, NFE2, RP11-631M6.3, AC012314.19, SIRPB1,
IRAG1, LILRA2, P2RY13, AIFM3, RNASE2, PADI4, CCNL1, MTMR11, TSPAN32, MTARC1, UPK3A, HBB, ARL4A, C11orf21, LTB4R2, MSRB1, DENND1A, NHSL2, ARRDC1, HBA1, RAB3D, C19orf38, C1orf162, RP11-272L13.4, FBXL5,
TATDN1P1, MNDA, CHMP1B, NR4A1, DEFA1B, OR52K2, PLB1, RBP7, KLF6, CEACAM4, NAPRT, HBA2, KLF10, KLF3, CCNH, CARS2, PLBD1, AP004289.2, SLC46A2, NANOGP4, ICAM2, DEFA3, PEAK3, MYADM, JMJD1C,
MCL1, DEFA4, RP4-576H24.2, CORO1A, TLR5, AC008984.7, CPPED1, CMTM2, NOTCH2NLA, GZF1, CD55, RXFP2, RNASE3, GCA, C17orf107, OR52K3P, LGALS12, SSH2, MAML3, VSTM1, RPH3A, SIGLEC20P, PYCARD, HP, C9orf72,
MS4A4E, RP11-398A8.2, KCNH3, RP11-476C8.2, FBXW4P1, JUNB, LEKR1, BST1, STING1, RGS17P1, EPB42, CLEC12A, RP13-228J13.6, ZNF331, AKAP13, SULT1A4, CHD1, RGS18, RP11-848G14.5, RP1-229K20.8, ERMN, H3P6, NHERF1, COTL1, TSC22D3,
RP11-193I22.2, DISC1, LCN2, S100Z, LIMD2, RP11-452K12.6, ALAS2, RP13-128O4.3, AC104650.1, NRARP, OR51R1P, VENTX, ZNF467, SLC35A1, ARHGEF6, AHSP, PRMT2IP, PLCL2, CSRNP1, SPIDR, TNFRSF10C, CTD-3214H19.16, FES, CXCR4, MAP3K1,
MTND1P11, PAK1, ADISSP, RPL3P6, TSPO, OPRL1, TAMALIN, AL078584.1, TUBB1, F5, RP11-427P5.3, SIGLEC14, PDSS1P1, TAS1R1, TSPAN2, CASP9, RP11-484L7.2, CD33, RAB24, GSTK1, TOB1, HBM, PHACTR1, NRADDP, RGS19,
HEBP2, JAML, RP11-106E7.1, RP11-240E2.2, FAAH, RAB37, MEGF9, SLC10A2, BHLHE40, CD300C, AC002543.2, S1PR4, OXCT2P1, PADI6, NLRP3, PARVG, NINJ2, CTD-2207O23.3, NDEL1, TREM1, RGS1, TSEN34, RP11-379K17.5, HBD, SIRPB2,
GIMAP1, C3orf86P, RELT, FOLR3, RP3-355L5.3, ANKRD44, HLA-DPA2, RGS14, CCND3, BMX, TSPOAP1, GALR2, TESC, MAP3K3, RBM39, AC125232.1, CAP2P1, PNMA5, CXCR2, PHYKPL, ZBTB16, P2RX1, RP11-167N4.4, LGALS2, NBPF10,
C16orf54, TMEM256-PLSCR3, AC010970.2, RP11-311B14.1, PGLYRP1, CMTM7, PGLYRP2, PLEKHG2, TRIM7, RP1-99E18.2, OR52K1, TOR2A, RP11-175B9.2, GIMAP4, RXFP4, AC112497.1, RP5-1163L11.2, AGTRAP, SLC19A1, YRDCP1, OTULINL, ATG16L2, GIMAP7, RP11-497H16.7, STX10,
NDUFB5P2, TMEM71, DNM1P38, RP1-229K20.9, CYP2T1P, SYTL1, NBPF26, RP11-640B6.1, RPL29P14, ADHFE1, SLED1, AOAH, CLK1, CASQ1, RRP12, TAGAP, PLEKHM1P1, PARP8, ZSWIM7, FRAT2, APAF1, NOD2, PELI2, ECH1, TES
